# Reduced circulating aromatic L-amino acid decarboxylase activity

Organism: Homo sapiens
Source: Human Phenotype Ontology gene annotations

The activity of aromatic L-amino acid decarboxylase (also known as DOPA decarboxylase, tryptophan decarboxylase, and 5-hydroxytryptophan decarboxylase) in the blood circulation is below the lower limit of normal.

Genes with this phenotype in their diseases (1):
- DDC (dopa decarboxylase): aromatic L-amino acid decarboxylase deficiency (OMIM:608643)

Identifier: HP:6000037
Synonyms: Reduced circulating 5-hydroxytryptophan decarboxylase activity; Reduced circulating DOPA decarboxylase, activity
Parent terms: is a Abnormal circulating enzyme concentration or activity
